Organism: Homo sapiens
Source: DSigDB
Evidence: approved drug, ChEMBL activity

Targets (7):
- ATXN2 (ataxin 2): Potency 35481.3 nM
- ERG (ETS transcription factor ERG): Potency 3162.3 nM
- IDH1 (isocitrate dehydrogenase (NADP(+)) 1): Potency 3264.3 nM
- POLH (DNA polymerase eta): Potency 50118.7 nM
- POLI (DNA polymerase iota): Potency 79432.8 nM
- POLK (DNA polymerase kappa): Potency 35481.3 nM
- WRN (WRN RecQ like helicase): Potency 31622.8 nM

Compound: idarubicin hydrochloride
